T-cell surface glycoprotein CD3 (CD3)
Therapeutic Target Database, successful target

Synonyms: Cluster of differentiation 3

Drugs by highest clinical status
Approved: Teplizumab; Blinatumomab (modulator); Mosunetuzumab; Elranatamab; Epcoritamab; Glofitamab; Talquetamab
Phase 2: Otelixizumab (modulator); Odronextamab; TAK-280; Nivatrotamab; Plamotamab; Tarlatamab
Phase 1/2: REGN4018; Acapatamab; REGN4336; GEN3013; ISB 1342; SAR440234; ISB 1302; REGN5458; REGN5459
Phase 1: ABBV-184; MGD006 (modulator); GBR1302; JNJ-78278343; CD20Bi aATC (modulator); APVO436; Tepoditamab; M802; RG6234; CX-904; A-337; AMG 757; TNB-486; PF-07260437; WVT078; AMG 330; AMG 427; JNJ-63709178; AMG 910; AMG 199; AMG 701; RG6156; JNJ-75348780; RG6007; PF-07062119; AMG 340; AMG 424; IGM-2323; AMG 673; AMG 596; AMG 160; GEN1044; GEM333; MGD014; ASP2138; AFM11; TNB-383B; CCW702; RG6524; SAR442257; SAR443216; Runimotamab; Runimotamab
Preclinical: IM1240
